# sulfate adenylyltransferase (ATP) activity

Organism: Xenopus tropicalis
Source: Gene Ontology annotations
Aspect: molecular function
Evidence codes: IEA electronic annotation

Catalysis of the reaction: sulfate + ATP + H+ = adenosine 5'-phosphosulfate + diphosphate.

Genes annotated directly (2):
- papss1 (3'-phosphoadenosine 5'-phosphosulfate synthase 1): enables, IEA
- papss2 (3'-phosphoadenosine 5'-phosphosulfate synthase 2): enables, IEA

Identifier: GO:0004781
Synonyms: ATP:sulfate adenylyltransferase activity; sulphate adenylyltransferase (ATP) activity
Parent terms: is a sulfate adenylyltransferase activity
